Relations of Homo sapiens CCL4L1 in curated interaction databases, through Pathway Commons

CCL4L1 interacts with ACTR10 (BioGRID) [PMID 33961781]; ACTR1B (BioGRID) [PMID 33961781]; AGRN (BioGRID) [PMID 33961781]; AMZ2 (BioGRID) [PMID 33961781]; AQP6 (IntAct/BioGRID) [PMID 32296183]; ARL13B (IntAct/BioGRID) [PMID 32296183]; ATF3 (IntAct) [PMID 33179750]; B9D1 (BioGRID) [PMID 33961781]; CATSPER4 (IntAct/BioGRID) [PMID 32296183]; CCL2 (IntAct/BioGRID) [PMID 28381538]; CERS4 (IntAct/BioGRID) [PMID 32296183]; CILP2 (BioGRID) [PMID 33961781]; CLRN1 (IntAct/BioGRID) [PMID 32296183]; COL18A1 (BioGRID) [PMID 33961781]; COMT (IntAct/BioGRID) [PMID 32296183]; COQ9 (IntAct/BioGRID) [PMID 32296183]; CPLX4 (IntAct/BioGRID) [PMID 32296183]; CREB3L1 (IntAct/BioGRID) [PMID 32296183]; CXCL13 (IntAct/BioGRID) [PMID 28381538]; DARS2 (BioGRID) [PMID 33961781]; DCTN3 (BioGRID) [PMID 33961781]; DCTN4 (BioGRID) [PMID 33961781]; DCTN6 (BioGRID) [PMID 33961781]; EBF1 (IntAct) [PMID 33179750]; EBF3 (IntAct) [PMID 33179750].
CCL4L1 interacts with EBP (IntAct/BioGRID) [PMID 32296183]; ELOVL4 (IntAct/BioGRID) [PMID 32296183]; EMILIN3 (BioGRID) [PMID 33961781]; ERVFRD-1 (IntAct/BioGRID) [PMID 32296183]; EXTL2 (BioGRID) [PMID 33961781]; FAM209A (IntAct/BioGRID) [PMID 32296183]; GCM1 (IntAct) [PMID 33179750]; GET1 (IntAct/BioGRID) [PMID 32296183]; GPR152 (IntAct/BioGRID) [PMID 32296183]; GPR42 (IntAct/BioGRID) [PMID 32296183]; HTRA3 (BioGRID) [PMID 33961781]; ITM2C (IntAct/BioGRID) [PMID 32296183]; JAGN1 (IntAct/BioGRID) [PMID 32296183]; MAP2K1 (BioGRID) [PMID 33961781]; MAP7 (BioGRID) [PMID 33961781]; MFSD14B (IntAct/BioGRID) [PMID 32296183]; MFSD5 (IntAct/BioGRID) [PMID 32296183]; MRM1 (IntAct/BioGRID) [PMID 32296183]; NDNF (BioGRID) [PMID 33961781]; PEX14 (BioGRID) [PMID 33961781]; PF4V1 (IntAct/BioGRID) [PMID 28381538]; POLR1E (BioGRID) [PMID 33961781]; QSOX1 (BioGRID) [PMID 33961781]; REEP4 (IntAct/BioGRID) [PMID 32296183]; REL (IntAct) [PMID 33179750].
CCL4L1 interacts with RETREG3 (IntAct/BioGRID) [PMID 32296183]; SETX (BioGRID) [PMID 33961781]; SGPL1 (IntAct/BioGRID) [PMID 32296183]; SLC10A2 (IntAct/BioGRID) [PMID 32296183]; SLC18A1 (IntAct/BioGRID) [PMID 32296183]; SLC30A2 (IntAct/BioGRID) [PMID 25416956]; SLC7A1 (IntAct/BioGRID) [PMID 32296183]; SLC7A14 (IntAct/BioGRID) [PMID 32296183]; SSMEM1 (IntAct/BioGRID) [PMID 32296183]; TFAP2A (IntAct) [PMID 33179750]; TFAP2B (IntAct) [PMID 33179750]; TFAP2E (IntAct) [PMID 33179750]; TMEM179B (IntAct/BioGRID) [PMID 32296183]; TMEM51 (IntAct/BioGRID) [PMID 32296183]; VSIR (IntAct/BioGRID) [PMID 32296183]; WT1 (IntAct) [PMID 33179750]; ZBTB10 (IntAct) [PMID 33179750]; ZIC1 (IntAct) [PMID 33179750]; ZIC3 (IntAct) [PMID 33179750]; ZNF710 (IntAct) [PMID 33179750].